MP_IMPAIRED_LEUKOCYTE_TETHERING_OR_ROLLING
Mus musculus, MSigDB 2026.2.Mm, Mammalian Phenotype Ontology

reduced ability or inability in the transient adhesive interactions between leukocytes and endothelial cells lining blood vessels mediated primarily by selectins and which are typically the first step in cellular extravasation

Exact source: MP:0020332

Members (20):
- Itgb7 (integrin beta 7)
- B4gat1 (beta-1,4-glucuronyltransferase 1)
- Fas (Fas cell surface death receptor)
- Bmal1 (basic helix-loop-helix ARNT like 1)
- Aoc3 (amine oxidase, copper containing 3)
- Ccr2 (C-C motif chemokine receptor 2)
- Cd44 (CD44 antigen)
- Slc35c1 (solute carrier family 35, member C1)
- Selplg (selectin, platelet (p-selectin) ligand)
- Galnt1 (polypeptide N-acetylgalactosaminyltransferase 1)
- Selp (selectin, platelet)
- Itgam (integrin alpha M)
- Chst4 (carbohydrate sulfotransferase 4)
- St3gal6 (ST3 beta-galactoside alpha-2,3-sialyltransferase 6)
- Fut4 (fucosyltransferase 4)
- Sell (selectin, lymphocyte)
- Cd82 (CD82 antigen)
- Gcnt1 (glucosaminyl (N-acetyl) transferase 1, core 2)
- F3 (coagulation factor III, tissue factor)
- F2rl1 (F2R like trypsin receptor 1)
